positive regulation of neurological system process
Homo sapiens, Harmonizome dataset GO Biological Process Annotations 2015

Any process that activates or increases the frequency, rate or extent of a neurophysiological process. (Gene Ontology, GO_0031646)

Link: http://amigo.geneontology.org/amigo/term/GO:0031646
Set type: biological process

Genes (13):
- CARTPT (CART prepropeptide)
- DICER1 (dicer 1, ribonuclease III)
- HCRT (hypocretin neuropeptide precursor)
- HGF (hepatocyte growth factor)
- IL6 (interleukin 6)
- ITGA2 (integrin subunit alpha 2)
- MYRF (myelin regulatory factor)
- NCMAP (non-compact myelin associated protein)
- PARD3 (par-3 family cell polarity regulator)
- RNF10 (ring finger protein 10)
- TENM4 (teneurin transmembrane protein 4)
- TNR (tenascin R)
- WASF3 (WASP family member 3)
